Organism: Homo sapiens
Source: DSigDB
Evidence: ChEMBL activity

Targets (2):
- NR1H2 (nuclear receptor subfamily 1 group H member 2)
- NR1H3 (nuclear receptor subfamily 1 group H member 3)

Compound: CHEMBL493241
